# IMPAD1

Organism: Homo sapiens
Source: miEAA, miRTarBase mature

microRNAs (19):
- hsa-miR-3124-3p
- hsa-miR-8485
- hsa-miR-362-3p
- hsa-miR-329-3p
- hsa-miR-450b-5p
- hsa-miR-4719
- hsa-miR-513b-5p
- hsa-miR-6868-3p
- hsa-miR-557
- hsa-miR-8064
- hsa-miR-19b-1-5p
- hsa-miR-16-5p
- hsa-miR-19b-2-5p
- hsa-miR-205-5p
- hsa-miR-19a-5p
- hsa-miR-5003-5p
- hsa-miR-676-5p
- hsa-miR-507
- hsa-miR-155-5p
